Organism: Homo sapiens
Source: miEAA, GO Annotations indirect mature

microRNAs (976):
hsa-let-7a-3p, hsa-let-7a-5p, hsa-let-7b-3p, hsa-let-7b-5p, hsa-let-7c-5p, hsa-let-7d-5p, hsa-let-7e-5p, hsa-let-7f-1-3p, hsa-let-7f-2-3p, hsa-let-7f-5p, hsa-let-7g-5p, hsa-let-7i-5p, hsa-miR-1-3p, hsa-miR-100-5p, hsa-miR-103a-3p, hsa-miR-103b, hsa-miR-105-5p, hsa-miR-106a-3p, hsa-miR-106a-5p, hsa-miR-106b-5p, hsa-miR-107, hsa-miR-10a-5p, hsa-miR-1178-5p, hsa-miR-1184, hsa-miR-1185-1-3p,
hsa-miR-1185-2-3p, hsa-miR-1200, hsa-miR-1206, hsa-miR-1207-5p, hsa-miR-122-3p, hsa-miR-122-5p, hsa-miR-1225-3p, hsa-miR-1226-3p, hsa-miR-1228-3p, hsa-miR-1228-5p, hsa-miR-1229-3p, hsa-miR-1229-5p, hsa-miR-122b-5p, hsa-miR-1233-3p, hsa-miR-1237-3p, hsa-miR-1237-5p, hsa-miR-124-3p, hsa-miR-1246, hsa-miR-1247-3p, hsa-miR-1248, hsa-miR-1249-5p, hsa-miR-1250-3p, hsa-miR-1251-3p, hsa-miR-1255a, hsa-miR-1255b-2-3p,
hsa-miR-1255b-5p, hsa-miR-1257, hsa-miR-125a-3p, hsa-miR-125a-5p, hsa-miR-125b-5p, hsa-miR-126-3p, hsa-miR-1260b, hsa-miR-1262, hsa-miR-1266-5p, hsa-miR-1268a, hsa-miR-1268b, hsa-miR-1271-3p, hsa-miR-1272, hsa-miR-1273h-5p, hsa-miR-1276, hsa-miR-1277-5p, hsa-miR-128-3p, hsa-miR-1281, hsa-miR-1285-3p, hsa-miR-1285-5p, hsa-miR-1289, hsa-miR-129-5p, hsa-miR-1293, hsa-miR-1295b-5p, hsa-miR-1296-5p,
hsa-miR-1298-5p, hsa-miR-1299, hsa-miR-1304-3p, hsa-miR-1304-5p, hsa-miR-1306-5p, hsa-miR-1307-3p, hsa-miR-130a-3p, hsa-miR-130b-3p, hsa-miR-132-3p, hsa-miR-132-5p, hsa-miR-1321, hsa-miR-1323, hsa-miR-1324, hsa-miR-134-3p, hsa-miR-135a-5p, hsa-miR-135b-5p, hsa-miR-136-5p, hsa-miR-139-3p, hsa-miR-141-5p, hsa-miR-142-3p, hsa-miR-142-5p, hsa-miR-143-3p, hsa-miR-143-5p, hsa-miR-1468-3p, hsa-miR-146a-5p,
hsa-miR-146b-5p, hsa-miR-148b-5p, hsa-miR-149-3p, hsa-miR-149-5p, hsa-miR-150-5p, hsa-miR-152-5p, hsa-miR-153-5p, hsa-miR-155-5p, hsa-miR-15a-3p, hsa-miR-15a-5p, hsa-miR-15b-5p, hsa-miR-16-5p, hsa-miR-17-3p, hsa-miR-17-5p, hsa-miR-181a-5p, hsa-miR-181b-5p, hsa-miR-181c-3p, hsa-miR-181c-5p, hsa-miR-181d-5p, hsa-miR-182-5p, hsa-miR-1827, hsa-miR-183-5p, hsa-miR-185-5p, hsa-miR-186-3p, hsa-miR-186-5p,
hsa-miR-188-3p, hsa-miR-188-5p, hsa-miR-1908-5p, hsa-miR-190a-3p, hsa-miR-1910-3p, hsa-miR-1912-3p, hsa-miR-1913, hsa-miR-1915-3p, hsa-miR-192-5p, hsa-miR-193b-3p, hsa-miR-193b-5p, hsa-miR-194-3p, hsa-miR-195-5p, hsa-miR-196a-5p, hsa-miR-197-3p, hsa-miR-197-5p, hsa-miR-1972, hsa-miR-1976, hsa-miR-198, hsa-miR-19a-3p, hsa-miR-19b-3p, hsa-miR-200a-3p, hsa-miR-200b-3p, hsa-miR-200c-3p, hsa-miR-202-3p,
hsa-miR-203a-3p, hsa-miR-203b-3p, hsa-miR-204-3p, hsa-miR-204-5p, hsa-miR-2053, hsa-miR-206, hsa-miR-20a-5p, hsa-miR-20b-5p, hsa-miR-21-5p, hsa-miR-210-5p, hsa-miR-211-5p, hsa-miR-2114-3p, hsa-miR-2116-3p, hsa-miR-212-5p, hsa-miR-214-3p, hsa-miR-214-5p, hsa-miR-215-3p, hsa-miR-215-5p, hsa-miR-216a-3p, hsa-miR-218-5p, hsa-miR-219a-2-3p, hsa-miR-219b-3p, hsa-miR-221-3p, hsa-miR-221-5p, hsa-miR-223-3p,
hsa-miR-223-5p, hsa-miR-224-3p, hsa-miR-2276-3p, hsa-miR-2276-5p, hsa-miR-23a-3p, hsa-miR-23b-3p, hsa-miR-23c, hsa-miR-24-3p, hsa-miR-2467-3p, hsa-miR-2467-5p, hsa-miR-25-3p, hsa-miR-25-5p, hsa-miR-2681-5p, hsa-miR-26a-5p, hsa-miR-26b-5p, hsa-miR-27a-3p, hsa-miR-27a-5p, hsa-miR-27b-3p, hsa-miR-296-3p, hsa-miR-296-5p, hsa-miR-298, hsa-miR-299-3p, hsa-miR-299-5p, hsa-miR-29a-3p, hsa-miR-29a-5p,
hsa-miR-29b-2-5p, hsa-miR-29b-3p, hsa-miR-29c-3p, hsa-miR-301a-3p, hsa-miR-301b-3p, hsa-miR-302a-5p, hsa-miR-302f, hsa-miR-30a-5p, hsa-miR-30b-3p, hsa-miR-30b-5p, hsa-miR-30c-1-3p, hsa-miR-30c-2-3p, hsa-miR-30c-5p, hsa-miR-30d-5p, hsa-miR-30e-5p, hsa-miR-31-3p, hsa-miR-3116, hsa-miR-3119, hsa-miR-3121-3p, hsa-miR-3122, hsa-miR-3125, hsa-miR-3126-5p, hsa-miR-3130-5p, hsa-miR-3132, hsa-miR-3134,
hsa-miR-3135a, hsa-miR-3135b, hsa-miR-3141, hsa-miR-3148, hsa-miR-3149, hsa-miR-3150b-3p, hsa-miR-3151-5p, hsa-miR-3153, hsa-miR-3155a, hsa-miR-3155b, hsa-miR-3160-3p, hsa-miR-3160-5p, hsa-miR-3163, hsa-miR-3165, hsa-miR-3170, hsa-miR-3173-3p, hsa-miR-3174, hsa-miR-3179, hsa-miR-3183, hsa-miR-3187-5p, hsa-miR-3188, hsa-miR-3189-3p, hsa-miR-3190-3p, hsa-miR-3192-3p, hsa-miR-3192-5p,
hsa-miR-3194-5p, hsa-miR-3195, hsa-miR-3197, hsa-miR-32-3p, hsa-miR-32-5p, hsa-miR-3202, hsa-miR-320e, hsa-miR-323a-5p, hsa-miR-324-3p, hsa-miR-324-5p, hsa-miR-326, hsa-miR-328-5p, hsa-miR-329-3p, hsa-miR-330-3p, hsa-miR-330-5p, hsa-miR-331-3p, hsa-miR-335-3p, hsa-miR-335-5p, hsa-miR-339-5p, hsa-miR-33a-5p, hsa-miR-340-3p, hsa-miR-340-5p, hsa-miR-342-3p, hsa-miR-342-5p, hsa-miR-345-3p,
hsa-miR-34a-5p, hsa-miR-34c-5p, hsa-miR-3529-3p, hsa-miR-3605-5p, hsa-miR-3606-3p, hsa-miR-3609, hsa-miR-361-5p, hsa-miR-3611, hsa-miR-3612, hsa-miR-3613-3p, hsa-miR-3615, hsa-miR-3616-5p, hsa-miR-3619-5p, hsa-miR-362-3p, hsa-miR-363-3p, hsa-miR-363-5p, hsa-miR-3646, hsa-miR-3652, hsa-miR-3658, hsa-miR-3659, hsa-miR-3662, hsa-miR-3663-5p, hsa-miR-3664-3p, hsa-miR-3664-5p, hsa-miR-3666,
hsa-miR-3668, hsa-miR-367-3p, hsa-miR-3670, hsa-miR-3671, hsa-miR-3672, hsa-miR-3675-3p, hsa-miR-3681-3p, hsa-miR-3686, hsa-miR-3688-3p, hsa-miR-3689a-3p, hsa-miR-3689b-3p, hsa-miR-3689c, hsa-miR-370-3p, hsa-miR-371a-5p, hsa-miR-371b-5p, hsa-miR-372-5p, hsa-miR-373-5p, hsa-miR-375-3p, hsa-miR-376a-3p, hsa-miR-376b-3p, hsa-miR-377-3p, hsa-miR-377-5p, hsa-miR-378a-5p, hsa-miR-382-5p, hsa-miR-383-3p,
hsa-miR-3912-3p, hsa-miR-3913-5p, hsa-miR-3914, hsa-miR-3916, hsa-miR-3919, hsa-miR-3920, hsa-miR-3921, hsa-miR-3922-5p, hsa-miR-3924, hsa-miR-3925-5p, hsa-miR-3926, hsa-miR-3929, hsa-miR-3934-5p, hsa-miR-3939, hsa-miR-3940-3p, hsa-miR-3944-5p, hsa-miR-3960, hsa-miR-3975, hsa-miR-423-3p, hsa-miR-424-5p, hsa-miR-4251, hsa-miR-4252, hsa-miR-4254, hsa-miR-4255, hsa-miR-4257,
hsa-miR-4261, hsa-miR-4268, hsa-miR-4270, hsa-miR-4272, hsa-miR-4276, hsa-miR-4277, hsa-miR-4279, hsa-miR-4284, hsa-miR-4287, hsa-miR-429, hsa-miR-4291, hsa-miR-4293, hsa-miR-4294, hsa-miR-4295, hsa-miR-4307, hsa-miR-4308, hsa-miR-4310, hsa-miR-4311, hsa-miR-4313, hsa-miR-4314, hsa-miR-4319, hsa-miR-4320, hsa-miR-4324, hsa-miR-4325, hsa-miR-4326,
hsa-miR-4329, hsa-miR-433-3p, hsa-miR-4423-5p, hsa-miR-4426, hsa-miR-4430, hsa-miR-4432, hsa-miR-4433a-3p, hsa-miR-4434, hsa-miR-4435, hsa-miR-4436b-3p, hsa-miR-4438, hsa-miR-4441, hsa-miR-4443, hsa-miR-4446-5p, hsa-miR-4447, hsa-miR-4452, hsa-miR-4455, hsa-miR-4458, hsa-miR-4463, hsa-miR-4467, hsa-miR-4468, hsa-miR-4469, hsa-miR-4472, hsa-miR-4476, hsa-miR-4478,
hsa-miR-4482-5p, hsa-miR-4483, hsa-miR-4485-5p, hsa-miR-4487, hsa-miR-4488, hsa-miR-4491, hsa-miR-4494, hsa-miR-449a, hsa-miR-449b-3p, hsa-miR-449b-5p, hsa-miR-4500, hsa-miR-4505, hsa-miR-450a-1-3p, hsa-miR-450b-5p, hsa-miR-4510, hsa-miR-4516, hsa-miR-4518, hsa-miR-4519, hsa-miR-451b, hsa-miR-452-3p, hsa-miR-4522, hsa-miR-4524a-3p, hsa-miR-4524a-5p, hsa-miR-4524b-3p, hsa-miR-4524b-5p,
hsa-miR-4525, hsa-miR-4531, hsa-miR-4534, hsa-miR-4536-3p, hsa-miR-4537, hsa-miR-454-3p, hsa-miR-455-3p, hsa-miR-455-5p, hsa-miR-4632-5p, hsa-miR-4634, hsa-miR-4635, hsa-miR-4636, hsa-miR-4638-5p, hsa-miR-4639-5p, hsa-miR-4645-3p, hsa-miR-4645-5p, hsa-miR-4646-5p, hsa-miR-4647, hsa-miR-4649-3p, hsa-miR-4650-5p, hsa-miR-4651, hsa-miR-4653-5p, hsa-miR-4654, hsa-miR-4657, hsa-miR-4659a-3p,
hsa-miR-4659b-3p, hsa-miR-4661-5p, hsa-miR-4662a-5p, hsa-miR-4662b, hsa-miR-4664-5p, hsa-miR-4668-3p, hsa-miR-4668-5p, hsa-miR-4670-3p, hsa-miR-4672, hsa-miR-4673, hsa-miR-4680-5p, hsa-miR-4684-3p, hsa-miR-4684-5p, hsa-miR-4685-3p, hsa-miR-4686, hsa-miR-4689, hsa-miR-4691-5p, hsa-miR-4694-3p, hsa-miR-4696, hsa-miR-4697-5p, hsa-miR-4698, hsa-miR-4699-5p, hsa-miR-4701-3p, hsa-miR-4704-3p, hsa-miR-4704-5p,
hsa-miR-4709-3p, hsa-miR-4713-5p, hsa-miR-4714-3p, hsa-miR-4716-3p, hsa-miR-4716-5p, hsa-miR-4717-3p, hsa-miR-4717-5p, hsa-miR-4719, hsa-miR-4720-3p, hsa-miR-4722-3p, hsa-miR-4722-5p, hsa-miR-4723-3p, hsa-miR-4723-5p, hsa-miR-4724-5p, hsa-miR-4726-3p, hsa-miR-4728-5p, hsa-miR-4731-3p, hsa-miR-4731-5p, hsa-miR-4732-3p, hsa-miR-4732-5p, hsa-miR-4735-5p, hsa-miR-4738-3p, hsa-miR-4739, hsa-miR-4742-3p, hsa-miR-4743-5p,
hsa-miR-4744, hsa-miR-4747-5p, hsa-miR-4749-3p, hsa-miR-4753-5p, hsa-miR-4755-5p, hsa-miR-4756-5p, hsa-miR-4762-3p, hsa-miR-4763-3p, hsa-miR-4768-3p, hsa-miR-4768-5p, hsa-miR-4769-3p, hsa-miR-4769-5p, hsa-miR-4770, hsa-miR-4772-3p, hsa-miR-4773, hsa-miR-4775, hsa-miR-4779, hsa-miR-4780, hsa-miR-4781-3p, hsa-miR-4782-5p, hsa-miR-4784, hsa-miR-4786-3p, hsa-miR-4786-5p, hsa-miR-4789-5p, hsa-miR-4793-3p,
hsa-miR-4794, hsa-miR-4795-5p, hsa-miR-4796-3p, hsa-miR-4801, hsa-miR-4802-3p, hsa-miR-4802-5p, hsa-miR-4804-3p, hsa-miR-484, hsa-miR-485-5p, hsa-miR-486-3p, hsa-miR-486-5p, hsa-miR-490-3p, hsa-miR-491-5p, hsa-miR-495-5p, hsa-miR-497-5p, hsa-miR-5006-3p, hsa-miR-500a-3p, hsa-miR-500b-3p, hsa-miR-501-3p, hsa-miR-5010-5p, hsa-miR-5011-5p, hsa-miR-502-3p, hsa-miR-502-5p, hsa-miR-503-5p, hsa-miR-504-5p,
hsa-miR-505-3p, hsa-miR-506-5p, hsa-miR-508-5p, hsa-miR-5088-3p, hsa-miR-5089-5p, hsa-miR-5093, hsa-miR-5094, hsa-miR-513a-3p, hsa-miR-513a-5p, hsa-miR-513c-3p, hsa-miR-513c-5p, hsa-miR-514b-5p, hsa-miR-516b-5p, hsa-miR-517a-3p, hsa-miR-517b-3p, hsa-miR-517c-3p, hsa-miR-5186, hsa-miR-5189-5p, hsa-miR-518a-5p, hsa-miR-5193, hsa-miR-5196-5p, hsa-miR-5197-5p, hsa-miR-519a-3p, hsa-miR-519b-3p, hsa-miR-519c-3p,
hsa-miR-519d-3p, hsa-miR-520a-5p, hsa-miR-520f-5p, hsa-miR-521, hsa-miR-522-3p, hsa-miR-525-5p, hsa-miR-526b-3p, hsa-miR-526b-5p, hsa-miR-527, hsa-miR-532-3p, hsa-miR-539-5p, hsa-miR-541-3p, hsa-miR-541-5p, hsa-miR-542-3p, hsa-miR-544b, hsa-miR-545-5p, hsa-miR-548a-5p, hsa-miR-548ab, hsa-miR-548ad-5p, hsa-miR-548ae-3p, hsa-miR-548ae-5p, hsa-miR-548ah-3p, hsa-miR-548ah-5p, hsa-miR-548aj-3p, hsa-miR-548aj-5p,
hsa-miR-548ak, hsa-miR-548am-3p, hsa-miR-548am-5p, hsa-miR-548ao-5p, hsa-miR-548ap-5p, hsa-miR-548aq-3p, hsa-miR-548aq-5p, hsa-miR-548ar-5p, hsa-miR-548as-5p, hsa-miR-548at-5p, hsa-miR-548au-3p, hsa-miR-548au-5p, hsa-miR-548av-5p, hsa-miR-548aw, hsa-miR-548ax, hsa-miR-548ay-5p, hsa-miR-548b-5p, hsa-miR-548bb-5p, hsa-miR-548c-3p, hsa-miR-548c-5p, hsa-miR-548d-5p, hsa-miR-548f-5p, hsa-miR-548g-5p, hsa-miR-548h-5p, hsa-miR-548i,
hsa-miR-548j-3p, hsa-miR-548j-5p, hsa-miR-548k, hsa-miR-548l, hsa-miR-548n, hsa-miR-548o-3p, hsa-miR-548o-5p, hsa-miR-548p, hsa-miR-548s, hsa-miR-548w, hsa-miR-548x-3p, hsa-miR-548x-5p, hsa-miR-548y, hsa-miR-550a-3-5p, hsa-miR-550a-5p, hsa-miR-552-3p, hsa-miR-556-3p, hsa-miR-558, hsa-miR-5583-3p, hsa-miR-5584-3p, hsa-miR-5584-5p, hsa-miR-5586-3p, hsa-miR-5589-3p, hsa-miR-559, hsa-miR-5590-3p,
hsa-miR-5591-3p, hsa-miR-561-5p, hsa-miR-564, hsa-miR-567, hsa-miR-5681a, hsa-miR-5682, hsa-miR-5683, hsa-miR-5684, hsa-miR-5687, hsa-miR-5690, hsa-miR-5693, hsa-miR-5698, hsa-miR-5700, hsa-miR-5701, hsa-miR-5703, hsa-miR-5706, hsa-miR-573, hsa-miR-574-3p, hsa-miR-574-5p, hsa-miR-576-3p, hsa-miR-577, hsa-miR-578, hsa-miR-5787, hsa-miR-580-5p, hsa-miR-581,
hsa-miR-582-3p, hsa-miR-583, hsa-miR-584-3p, hsa-miR-586, hsa-miR-587, hsa-miR-589-3p, hsa-miR-590-3p, hsa-miR-593-5p, hsa-miR-603, hsa-miR-607, hsa-miR-6073, hsa-miR-6077, hsa-miR-608, hsa-miR-6081, hsa-miR-6086, hsa-miR-6088, hsa-miR-609, hsa-miR-612, hsa-miR-6127, hsa-miR-6129, hsa-miR-613, hsa-miR-6130, hsa-miR-6133, hsa-miR-615-3p, hsa-miR-615-5p,
hsa-miR-616-5p, hsa-miR-6165, hsa-miR-617, hsa-miR-619-5p, hsa-miR-623, hsa-miR-625-3p, hsa-miR-627-3p, hsa-miR-637, hsa-miR-640, hsa-miR-642a-3p, hsa-miR-642a-5p, hsa-miR-642b-3p, hsa-miR-643, hsa-miR-644a, hsa-miR-645, hsa-miR-646, hsa-miR-649, hsa-miR-6499-3p, hsa-miR-650, hsa-miR-6501-5p, hsa-miR-6504-3p, hsa-miR-6505-5p, hsa-miR-6506-5p, hsa-miR-6507-5p, hsa-miR-651-3p,
hsa-miR-6510-3p, hsa-miR-6511a-5p, hsa-miR-6511b-5p, hsa-miR-6512-3p, hsa-miR-6513-3p, hsa-miR-6513-5p, hsa-miR-6514-3p, hsa-miR-6514-5p, hsa-miR-6515-3p, hsa-miR-6515-5p, hsa-miR-6516-3p, hsa-miR-6516-5p, hsa-miR-652-3p, hsa-miR-654-5p, hsa-miR-656-3p, hsa-miR-656-5p, hsa-miR-658, hsa-miR-660-3p, hsa-miR-661, hsa-miR-663a, hsa-miR-663b, hsa-miR-664a-3p, hsa-miR-664a-5p, hsa-miR-665, hsa-miR-670-5p,
hsa-miR-6716-5p, hsa-miR-6720-5p, hsa-miR-6721-5p, hsa-miR-6722-5p, hsa-miR-6727-3p, hsa-miR-6729-3p, hsa-miR-6730-3p, hsa-miR-6731-5p, hsa-miR-6732-3p, hsa-miR-6733-5p, hsa-miR-6734-3p, hsa-miR-6735-5p, hsa-miR-6736-5p, hsa-miR-6737-5p, hsa-miR-6739-5p, hsa-miR-6741-3p, hsa-miR-6741-5p, hsa-miR-6742-3p, hsa-miR-6742-5p, hsa-miR-6744-5p, hsa-miR-6745, hsa-miR-6746-5p, hsa-miR-6747-3p, hsa-miR-6747-5p, hsa-miR-6748-5p,
hsa-miR-6749-3p, hsa-miR-675-3p, hsa-miR-6752-3p, hsa-miR-6752-5p, hsa-miR-6754-5p, hsa-miR-6756-5p, hsa-miR-6758-3p, hsa-miR-6758-5p, hsa-miR-6759-3p, hsa-miR-676-5p, hsa-miR-6761-5p, hsa-miR-6764-5p, hsa-miR-6765-5p, hsa-miR-6766-5p, hsa-miR-6767-3p, hsa-miR-6768-5p, hsa-miR-6769a-5p, hsa-miR-6769b-3p, hsa-miR-6769b-5p, hsa-miR-6771-3p, hsa-miR-6771-5p, hsa-miR-6772-5p, hsa-miR-6773-3p, hsa-miR-6776-5p, hsa-miR-6778-3p,
hsa-miR-6779-5p, hsa-miR-6780a-3p, hsa-miR-6780a-5p, hsa-miR-6780b-3p, hsa-miR-6785-5p, hsa-miR-6787-5p, hsa-miR-6788-5p, hsa-miR-6789-3p, hsa-miR-6790-3p, hsa-miR-6792-3p, hsa-miR-6793-5p, hsa-miR-6794-5p, hsa-miR-6795-5p, hsa-miR-6796-5p, hsa-miR-6797-5p, hsa-miR-6799-5p, hsa-miR-6801-3p, hsa-miR-6807-5p, hsa-miR-6808-5p, hsa-miR-6809-3p, hsa-miR-6810-3p, hsa-miR-6811-3p, hsa-miR-6811-5p, hsa-miR-6812-5p, hsa-miR-6814-5p,
hsa-miR-6817-5p, hsa-miR-6818-5p, hsa-miR-6819-3p, hsa-miR-6819-5p, hsa-miR-6821-3p, hsa-miR-6823-3p, hsa-miR-6825-5p, hsa-miR-6827-3p, hsa-miR-6832-3p, hsa-miR-6832-5p, hsa-miR-6833-3p, hsa-miR-6833-5p, hsa-miR-6834-5p, hsa-miR-6838-3p, hsa-miR-6838-5p, hsa-miR-6840-3p, hsa-miR-6842-5p, hsa-miR-6843-3p, hsa-miR-6844, hsa-miR-6846-5p, hsa-miR-6847-5p, hsa-miR-6848-3p, hsa-miR-6848-5p, hsa-miR-6849-3p, hsa-miR-6853-3p,
hsa-miR-6855-5p, hsa-miR-6856-5p, hsa-miR-6858-3p, hsa-miR-6858-5p, hsa-miR-6859-3p, hsa-miR-6859-5p, hsa-miR-6860, hsa-miR-6861-5p, hsa-miR-6864-3p, hsa-miR-6865-3p, hsa-miR-6866-3p, hsa-miR-6867-5p, hsa-miR-6869-5p, hsa-miR-6870-3p, hsa-miR-6870-5p, hsa-miR-6871-3p, hsa-miR-6871-5p, hsa-miR-6873-3p, hsa-miR-6873-5p, hsa-miR-6874-3p, hsa-miR-6875-3p, hsa-miR-6875-5p, hsa-miR-6876-5p, hsa-miR-6877-3p, hsa-miR-6878-5p,
hsa-miR-6879-5p, hsa-miR-6880-5p, hsa-miR-6881-3p, hsa-miR-6881-5p, hsa-miR-6883-5p, hsa-miR-6884-3p, hsa-miR-6884-5p, hsa-miR-6885-5p, hsa-miR-6887-5p, hsa-miR-6890-3p, hsa-miR-6890-5p, hsa-miR-6891-5p, hsa-miR-6892-3p, hsa-miR-6893-3p, hsa-miR-6893-5p, hsa-miR-6894-5p, hsa-miR-7-5p, hsa-miR-7106-3p, hsa-miR-7106-5p, hsa-miR-7108-5p, hsa-miR-7109-3p, hsa-miR-7109-5p, hsa-miR-7110-3p, hsa-miR-7110-5p, hsa-miR-7111-3p,
hsa-miR-7111-5p, hsa-miR-7113-3p, hsa-miR-7114-5p, hsa-miR-7151-3p, hsa-miR-7153-5p, hsa-miR-7154-3p, hsa-miR-7154-5p, hsa-miR-7156-3p, hsa-miR-7157-5p, hsa-miR-7158-3p, hsa-miR-7158-5p, hsa-miR-7160-5p, hsa-miR-7162-3p, hsa-miR-744-3p, hsa-miR-758-3p, hsa-miR-760, hsa-miR-761, hsa-miR-764, hsa-miR-765, hsa-miR-766-3p, hsa-miR-766-5p, hsa-miR-767-5p, hsa-miR-769-3p, hsa-miR-769-5p, hsa-miR-7703,
hsa-miR-7704, hsa-miR-7843-3p, hsa-miR-7843-5p, hsa-miR-7845-5p, hsa-miR-7846-3p, hsa-miR-7847-3p, hsa-miR-7851-3p, hsa-miR-7852-3p, hsa-miR-7853-5p, hsa-miR-7854-3p, hsa-miR-7974, hsa-miR-7977, hsa-miR-8054, hsa-miR-8055, hsa-miR-8060, hsa-miR-8062, hsa-miR-8063, hsa-miR-8064, hsa-miR-8071, hsa-miR-8072, hsa-miR-8073, hsa-miR-8074, hsa-miR-8076, hsa-miR-8080, hsa-miR-8082,
hsa-miR-8085, hsa-miR-8485, hsa-miR-873-5p, hsa-miR-876-3p, hsa-miR-877-3p, hsa-miR-877-5p, hsa-miR-887-5p, hsa-miR-888-5p, hsa-miR-889-5p, hsa-miR-9-5p, hsa-miR-921, hsa-miR-922, hsa-miR-92a-2-5p, hsa-miR-92a-3p, hsa-miR-92b-3p, hsa-miR-93-3p, hsa-miR-93-5p, hsa-miR-936, hsa-miR-939-3p, hsa-miR-940, hsa-miR-942-3p, hsa-miR-942-5p, hsa-miR-9500, hsa-miR-96-5p, hsa-miR-98-3p,
hsa-miR-98-5p

microRNA set: protein homooligomerization (GO:0051260)
